# ZNF114 (zinc finger protein 114)

Organism: Homo sapiens
Source: ChEA3 tissue library, muscle
Content: genes co-expressed with the factor in samples of this tissue

Co-expressed genes (300):
SFXN2, SPINK9, ZNF793, PCDH11Y, PCDH11X, ZBTB8B, MMS22L, RNFT2, OR7D2, CHRNA7, CA5A, ANXA13, PLEKHD1, IDO2, RP11-111M22.2, MARVELD3, CYP2B6, STK3, RASEF, FAM221A, SSTR2, ZNF788P, GFI1B, ZKSCAN3, KIF6,
RP11-307A17.2, NIBAN3, SLC35E3, SLC27A5, XRCC2, FAM228B, SLC19A4P, PGM5P2, NOPCHAP1, ACBD7, DZANK1, KCTD19, EFCAB3, ZDHHC15, TSLIG3C, FAM227A, CCDC30, AL023806.1, RP11-169L17.3, AC008072.1, RP11-455G16.1, ORC4, WDR31, DNAAF1, CEP43,
UNC80, KIAA1328, LCLAT1, PDE6A, EIF4E, BCAS4, C12orf60, AC073065.3, HERC2P8, HERC2P5, PGBD2, GOLGA6L22, ADAMTSL3, INTU, RPAP2, SACK1F, ASB3, POU2AF1, PCDHA4, NCMAP, NOS2P3, MOBP, KLRD1, CDKL5, GNRHR2,
LRRC57, STK33, FRK, NPFFR1, ZNF713, GLB1L3, PRDM7, ATP9B, FSIP2, TPH2, DCDC1, HELB, TPK1, SPEF2, ZNF26, ZNF200, DNAH6, CCDC125, ZNF382, ODF2L, EFCAB11, RP11-809N15.3, MYT1L, KIR3DX1, KPNA5,
TCF23, TEX9, FBXO24, GALR1, ZNF562, SIGLEC8, C4BPB, ADGRF1, ZNF519, SULT1B1, RAD51D, CYP3A5, ZNF660, GABRG3, MTRFR, WDPCP, FAM241A, OLA1P3, FOXL2NB, RP11-74M13.4, ZNG1F, ZNF101, RP11-536C10.3, PARP15, SRD5A1,
SLFN12L, CYP4F8, KYNU, IGFL4, SLC26A8, RP11-10O17.1, CRYBB2P1, B3GAT1, INO80C, SLC4A8, MIPOL1, TCAF2, CCDC122, IYD, CSMD3, TBC1D32, ADH4, AC008132.13, CFAP221, C2orf81, TMEM212, MAB21L3, CA6, CFAP69, SLC22A25,
OFCC1, ACSM2A, MTCO1P25, SPN, ZNF471, RP5-1000K24.2, NME7, BLOC1S6, ZNF506, CHST6, OPHN1, IQCF3, DPY19L2P2, NANOGP1, SLC14A2, ASTN2, ZNF493, IKZF3, C4orf36, POTEC, CEACAM22P, TBC1D8B, WDR93, ZNF480, CFAP54,
RDH16, LRRTM4, SPC25, CCDC150, GSTO2, ZFP14, SPATA6L, HINFP, CCDC169, ATP5MGL, RP11-226E21.4, POU6F2, PLA2G4D, KIAA2012, ZNF716, SFT2D2, NXNL2, ZNF347, ABHD12B, FGF13, RD3, ZIK1P1, HHLA1, ALG11, ZNF670-ZNF695,
CLN5, AL354828.1, ATXN3, REDIC1, FBXO15, WTIP, CHST9, PIWIL1, SH2D3A, TMEM45A, ZNF665, LILRA2, MZB1, TMPRSS15, MCF2L2, CTCFL, RP11-44F14.1, PPIAL4G, RP1-76C18.1, HTN1, ZNF445, SCLY, TMEM192, AC110926.4, FAM135B,
CFAP65, FAM47E, HNRNPA1P54, ZSCAN30, LRRC9, GP2, PEX26, SLC44A3-AS1, CYP27C1, ANKLE1, ZNF426, WDR72, FCRL5, FTO, MTO1, NTRK3, HLA-DQA1, CTD-2311M21.2, TMEM236, TMEM239, ABCC13, CD226, ZBTB8A, HRG, SULT1C5P,
DELEC1, GYG2P1, AC068044.1, ANKRD36BP2, TSPAN10, CYSLTR1, SLC22A11, TRAPPC3L, CCDC148, MORC4, MGAT4C, CYP46A1, DNTTIP2, CTD-2554C21.2, LINC02898, CYB5R4, C12orf76, WHAMMP2, SHC4, PRDM9, CHST12, EYS, ST18, SUCLG2P4, CATSPERG,
RILPL2, PLPP2, MC2R, ZC3H12D, ZC3H11D, C8orf34, POC1B, REXO1L1P, TMC2, YWHAQP5, WNT9B, RP11-308D16.2, OR11A1, MARVELD2, CYB5R5, PATE4, TTLL9, DYNAP, EFHC1, ZNF571, TPTE2P2, MAB21L4, RP11-153M7.3, CTD-2542C24.2, LRRK1
